microRNA set: CFAP77
Species: Homo sapiens
Database: miEAA, miRTarBase mature

microRNAs (13):
- hsa-miR-1207-5p
- hsa-miR-1827
- hsa-miR-18a-3p
- hsa-miR-18b-3p
- hsa-miR-2114-3p
- hsa-miR-3157-3p
- hsa-miR-4763-3p
- hsa-miR-4763-5p
- hsa-miR-596
- hsa-miR-6808-5p
- hsa-miR-6823-3p
- hsa-miR-6893-5p
- hsa-miR-940
